Parkinson Disease
Homo sapiens, Enrichr library GeDiPNet 2023

Set type: genes associated with a disease
Resource: http://gedipnet.bicnirrh.res.in/

Genes (119):
- TH (tyrosine hydroxylase)
- GLUD2 (glutamate dehydrogenase 2)
- APP (amyloid beta precursor protein)
- SYNJ1 (synaptojanin 1)
- APOE (apolipoprotein E)
- PARK7 (Parkinsonism associated deglycase)
- PRKAR1B (protein kinase cAMP-dependent type I regulatory subunit beta)
- FBXO7 (F-box protein 7)
- PACRG (parkin coregulated)
- MT-TT (mitochondrially encoded tRNA threonine)
- GDNF (glial cell derived neurotrophic factor)
- A2M (alpha-2-macroglobulin)
- BCHE (butyrylcholinesterase)
- RAB39B (RAB39B, member RAS oncogene family)
- SQSTM1 (sequestosome 1)
- LYST (lysosomal trafficking regulator)
- ALDH1A2 (aldehyde dehydrogenase 1 family member A2)
- PTS (6-pyruvoyltetrahydropterin synthase)
- PPP2R2B (protein phosphatase 2 regulatory subunit Bbeta)
- ATXN8OS (ATXN8 opposite strand lncRNA)
- SNCB (synuclein beta)
- CP (ceruloplasmin)
- FMC1 (formation of mitochondrial complex V assembly factor 1)
- TARDBP (TAR DNA binding protein)
- SNCA (synuclein alpha)
- PRKRA (protein activator of interferon induced protein kinase EIF2AK2)
- GSR (glutathione-disulfide reductase)
- NR4A2 (nuclear receptor subfamily 4 group A member 2)
- PARP1 (poly(ADP-ribose) polymerase 1)
- PLAU (plasminogen activator, urokinase)
- PDE10A (phosphodiesterase 10A)
- PRNP (prion protein (Kanno blood group))
- DCTN1 (dynactin subunit 1)
- COASY (Coenzyme A synthase)
- TBC1D24 (TBC1 domain family member 24)
- PODXL (podocalyxin like)
- PRKCD (protein kinase C delta)
- WDR45 (WD repeat domain 45)
- SHH (sonic hedgehog signaling molecule)
- NGF (nerve growth factor)
- CLN3 (CLN3 lysosomal/endosomal transmembrane protein, battenin)
- CHMP2B (charged multivesicular body protein 2B)
- AFG3L2 (AFG3 like matrix AAA peptidase subunit 2)
- C19orf12 (chromosome 19 open reading frame 12)
- PDYN (prodynorphin)
- SLC39A14 (solute carrier family 39 member 14)
- VCP (valosin containing protein)
- MPO (myeloperoxidase)
- SORL1 (sortilin related receptor 1)
- DNAJC5 (DnaJ heat shock protein family (Hsp40) member C5)
- SLC20A2 (solute carrier family 20 member 2)
- FTL (ferritin light chain)
- SLC18A2 (solute carrier family 18 member A2)
- FMR1 (fragile X messenger ribonucleoprotein 1)
- TMEM240 (transmembrane protein 240)
- VPS13C (vacuolar protein sorting 13 homolog C)
- TOMM40 (translocase of outer mitochondrial membrane 40)
- ATP13A2 (ATPase cation transporting 13A2)
- PRKN (parkin RBR E3 ubiquitin protein ligase)
- ADH1C (alcohol dehydrogenase 1C (class I), gamma polypeptide)
- CHCHD10 (coiled-coil-helix-coiled-coil-helix domain containing 10)
- XPR1 (xenotropic and polytropic retrovirus receptor 1)
- COQ2 (coenzyme Q2, polyprenyltransferase)
- VPS13A (vacuolar protein sorting 13 homolog A)
- ALDH1A1 (aldehyde dehydrogenase 1 family member A1)
- PDGFB (platelet derived growth factor subunit B)
- NOS3 (nitric oxide synthase 3)
- HTRA2 (HtrA serine peptidase 2)
- PANK2 (pantothenate kinase 2)
- AP5Z1 (adaptor related protein complex 5 subunit zeta 1)
- JPH3 (junctophilin 3)
- ABCA7 (ATP binding cassette subfamily A member 7)
- PRL (prolactin)
- CNR2 (cannabinoid receptor 2)
- PINK1 (PTEN induced kinase 1)
- C9orf72 (C9orf72-SMCR8 complex subunit)
- LRRK2 (leucine rich repeat kinase 2)
- GBA1 (glucosylceramidase beta 1)
- TBP (TATA-box binding protein)
- PSEN2 (presenilin 2)
- EIF4G1 (eukaryotic translation initiation factor 4 gamma 1)
- TBK1 (TANK binding kinase 1)
- MT-ND6 (mitochondrially encoded NADH dehydrogenase 6)
- PSEN1 (presenilin 1)
- RGS2 (regulator of G protein signaling 2)
- SLC30A10 (solute carrier family 30 member 10)
- FUS (FUS DNA/RNA binding protein)
- GNAO1 (G protein subunit alpha o1)
- TMEM106B (transmembrane protein 106B)
- SLC6A3 (solute carrier family 6 member 3)
- UBTF (upstream binding transcription factor)
- PDGFRB (platelet derived growth factor receptor beta)
- TFAM (transcription factor A, mitochondrial)
- PLA2G6 (phospholipase A2 group VI)
- MYORG (myogenesis regulating glycosidase)
- DRD2 (dopamine receptor D2)
- PON1 (paraoxonase 1)
- NOS2 (nitric oxide synthase 2)
- ATP1A3 (ATPase Na+/K+ transporting subunit alpha 3)
- TREM2 (triggering receptor expressed on myeloid cells 2)
- ADH1B (alcohol dehydrogenase 1B (class I), beta polypeptide)
- ATXN2 (ataxin 2)
- ABCB1 (ATP binding cassette subfamily B member 1)
- MT-TK (mitochondrially encoded tRNA lysine)
- PTRHD1 (peptidyl-tRNA hydrolase domain containing 1)
- DDC (dopa decarboxylase)
- DNAJC6 (DnaJ heat shock protein family (Hsp40) member C6)
- TRPM7 (transient receptor potential cation channel subfamily M member 7)
- VPS35 (VPS35 retromer complex component)
- KIF5A (kinesin family member 5A)
- MAPT (microtubule associated protein tau)
- GCH1 (GTP cyclohydrolase 1)
- MECP2 (methyl-CpG binding protein 2)
- ATP6AP2 (ATPase H+ transporting accessory protein 2)
- GRN (granulin precursor)
- PNOC (prepronociceptin)
- POLG (DNA polymerase gamma, catalytic subunit)
- SNCAIP (synuclein alpha interacting protein)
- HFE (homeostatic iron regulator)
